audiogenic seizures
Mus musculus (genes given as human orthologs), Harmonizome dataset MPO Gene-Phenotype Associations

Link: http://www.informatics.jax.org/searches/Phat.cgi?id=MP:0001496
Set type: phenotype
Association: gene-phenotype associations from phenotyping studies of knockout mice
Measurement: association by various assays depending on phenotype

Genes (14):
ADGRV1, CNTN5, FMR1, FYN, GABBR1, GNG3, LGI1, MBP, PAH, SYNGAP1, TECTA, THRB, TPP1, UBE3A
